Organism: Homo sapiens
Source: miEAA, miRPathDB GO Biological process mature

microRNAs (21):
- hsa-miR-651-3p
- hsa-miR-615-3p
- hsa-miR-1-3p
- hsa-miR-23b-3p
- hsa-miR-30c-5p
- hsa-miR-15b-5p
- hsa-miR-129-1-3p
- hsa-miR-224-5p
- hsa-miR-133b
- hsa-miR-206
- hsa-miR-23a-3p
- hsa-miR-378b
- hsa-miR-16-5p
- hsa-miR-200b-3p
- hsa-miR-668-3p
- hsa-miR-133a-3p
- hsa-miR-524-5p
- hsa-miR-378a-3p
- hsa-miR-422a
- hsa-miR-4638-3p
- hsa-miR-200c-3p

microRNA set: interleukin-12-mediated signaling pathway
